# MP_SPONTANEOUS_SKIN_ULCERATION

Organism: Mus musculus
Source: MSigDB 2026.2.Mm, Mammalian Phenotype Ontology

unpredictable appearance of skin lesions, usually with inflammation

Members (28):
- Fam210b
- Tom1l2 (target of myb1-like 2 (chicken))
- Scd1 (stearoyl-Coenzyme A desaturase 1)
- Ptpn6 (protein tyrosine phosphatase, non-receptor type 6)
- Col17a1 (collagen, type XVII, alpha 1)
- Ptch2 (patched 2)
- Nfkbiz (nuclear factor of kappa light polypeptide gene enhancer in B cells inhibitor, zeta)
- Ahr (aryl-hydrocarbon receptor)
- Col5a2 (collagen, type V, alpha 2)
- Plcb3 (phospholipase C, beta 3)
- Rbm38 (RNA binding motif protein 38)
- Rbl1 (RB transcriptional corepressor like 1)
- Naglu (alpha-N-acetylglucosaminidase (Sanfilippo disease IIIB))
- E2f4 (E2F transcription factor 4)
- Sting1 (stimulator of interferon response cGAMP interactor 1)
- Clic4 (chloride intracellular channel 4)
- Itgb2 (integrin beta 2)
- Lamc2 (laminin, gamma 2)
- Fads2 (fatty acid desaturase 2)
- Nfkbia (nuclear factor of kappa light polypeptide gene enhancer in B cells inhibitor, alpha)
- Ikbkg (inhibitor of kappaB kinase gamma)
- Pstpip2 (proline-serine-threonine phosphatase-interacting protein 2)
- Fn1 (fibronectin 1)
- Trp63 (transformation related protein 63)
- Errfi1 (ERBB receptor feedback inhibitor 1)
- Neil1 (nei endonuclease VIII-like 1 (E. coli))
- Mpzl3 (myelin protein zero-like 3)
- Ly6a (lymphocyte antigen 6 family member A)

Exact source: MP:0001209
